Organism: Homo sapiens
Source: ChEA3 tissue library, liver
Content: genes co-expressed with the factor in samples of this tissue

Co-expressed genes (300):
AC002542.2, RP11-509P12.1, C4orf51, RP11-535I24.2, FAM47A, ZNF75BP, RP11-591L14.2, HMGB3P17, RP11-262M14.2, MRPL57P7, KB-1183D5.16, COL11A2P1, COX6B1P3, GNRH2, OR5P2, AKIRIN1P2, ATP5PBP1, UNC13C, ADH5P2, RP11-98L5.5, AC062016.1, TMEM207, LHFPL3, KB-1592A4.16, RPS23P3,
PIGFP3, MIX23P1, RS1, RP11-480O10.2, RP11-359B20.5, CH17-140K24.5, OR7E24, TRIM60P8Y, RP11-310K10.1, TSBP1, CALCR, ZNF285CP, RP11-493G17.4, TUBB4BP5, OR8D4, OR6A2, RBP3, ZNF736P5Y, OR2A5, ALK, RP11-221H10.2, LINGO4, RP11-51C14.1, AKAP5, AC006026.9,
OR4F28P, MRPL9P1, LIPG, CBLIF, RPSAP16, FABP2, RBM22P5, SYT7, OPN1MW2, RP11-321E8.8, IQSEC3P1, PGAM1P7, ERHP2, DNAJC16, PLEKHG7, RP11-1058G23.1, TRIM75, HSPA8P16, MS4A5, SLC30A7, KCNJ13, AC018463.4, SLC25A3P1, ARL4AP1, DDX3P3,
OR7E55P, CTB-179I1.3, GXYLT1P3, RP5-1170D6.1, NME1P1, APOBEC2, PMS2P2, DPP4, FAM13A, NACAP6, ADORA2BP1, REXO1L8P, PDE6C, DPPA3, POTED, CDC42EP3P1, NXPE4, SLC34A1, RIMBP3C, RP11-697N18.2, RP1-81D8.5, RPL32P26, ATP4B, RP5-1087E8.2, RP11-315D13.1,
CHIAP3, RP11-112L18.1, AC026369.1, MIA2, GVINP2, FMO1, TRPC5, IL36G, RP11-756P10.1, WSCD2, C15orf62, SOX3, WDR74, RP11-713P14.1, RP11-583F24.7, RP11-139E19.2, GJA6P, TPRX2, SH3GL1P2, CTD-2651B20.4, DNHD1, MAB21L1, SLC5A3, WDR36, GCK,
RPL29P32, RP11-731D1.1, WBP1LP4, AC004987.9, RP11-539G18.1, PKLR, ERO1B, ERI2, BDH2P1, RP11-255E6.5, CH17-125A10.1, OR5H4P, ZXDC, BCRP6, ST13P21, IGSF1, RP11-48O20.5, CLCN5, TLN2, HSD17B4, PRELID1P3, AMER3, ESRRG, OR2D3, HAPLN4,
PANK3, SLC39A8, ATL2, BCL2L11, ZNF124, IFNA20P, FGA, CLDN20, SPMIP2, RXRA, MTTP, RP11-266I3.8, CPN2, GEN1, PDIK1L, EPM2A, CBLL2, NUDT19P5, GLDC, RP11-613F22.6, C11orf42, AFG1L, PPP4R3B, RPL7L1P11, SHLD2P2,
CHRNA6, PRKAA1, MIA3, PHEX, TIGD2, TCAIM, WNK3, SLC13A5, ADGRF3, PLCG2, CYP7A1, UGT3A1, C2orf42, RP11-114F3.5, CLCN3, RP11-54F2.1, OR52B2, ALAD, NHSL1, SAR1B, MALRD1, RP11-366M4.19, IL5, MED23, LRRC3C,
OR5C1, RPL39P6, SLC25A46, RP11-10L12.2, PIKFYVE, MTND5P23, RP11-146F11.4, AC092641.2, AC121251.1, PHF5AP1, POU5F1P5, ALDOB, MON2, DPRXP1, PI4K2B, SRMP2, ENPP7P6, RPL21P121, AFG3L2, OTUD3, NAP1L1P2, H4C16, FRS2, ALS2, USP38,
CUBN, INTS6, GUCY2C, MLN, PPP4R4, RPL7P17, CTD-2139B15.1, CARNMT1, ZBTB39, SDHCP1, ZNF736P2Y, THRB, VDAC1P11, SHCBP1L, HLCS, RP11-532F6.2, ASZ1, N4BP2, H4C2, SLC6A1, ADGRA3, PDE11A, LNP1, RAD52, QRICH1,
HNRNPA1P49, ZRSR2, RP1-97D16.1, UBR3, FAM114A2, ANGPTL5, DCUN1D3, RP11-467J12.3, HPS5, ZFAND4, C19orf81, SLC33A1, SLC30A1, HBS1L, PPID, IPMK, ZBTB18, CELA2B, CTD-3244O18.5, H4C5, CLINT1, ETNPPL, RP11-1259L22.2, SFXN5, DENND11,
AC003002.6, IGF1, CACNA1A, IGSF9, RP4-591B8.2, CTB-23I7.1, FAM47C, RP11-696F10.1, RPL35AP26, TTC39C, USF1, UBE2V2P4, SLC16A2, WNT3, RBP2, FUBP3, CDKL1, SLC17A2, NUDT13, SGPP1, CHRNB3, CCDC17, EPS15, RP11-359I18.1, PHB2

Transcription factor: SEBOX (SEBOX homeobox)
